Organism: Escherichia coli K-12
Source: Gene Ontology annotations
Aspect: biological process
Evidence codes: IDA direct assay

Genes annotated directly (1):
- bluF (blue light- and temperature-regulated antirepressor BluF): acts upstream of or within, IDA PMID:19240136

GO term: response to blue light
Any process that results in a change in state or activity of a cell or an organism (in terms of movement, secretion, enzyme production, gene expression, etc.) as a result of a blue light stimulus. Blue light is electromagnetic radiation with a wavelength of between 440 and 500nm.
Identifier: GO:0009637
Synonyms: blue light response; blue-light response; response to blue light stimulus
Parent terms: is a response to light stimulus
Child terms with annotated genes: cellular response to blue light (1)
